# negative regulation of coagulation

Organism: Mus musculus
Source: Gene Ontology annotations
Aspect: biological process
Evidence codes: IBA biological aspect of ancestor; IEA electronic annotation; ISO sequence orthology; ISS sequence or structural similarity; TAS traceable author statement

Any process that stops, prevents, or reduces the frequency, rate or extent of coagulation.

Genes annotated directly (6):
- Anxa5 (annexin A5): involved in, IEA
- Hs3st5 (heparan sulfate (glucosamine) 3-O-sulfotransferase 5): involved in, IEA; ISO
- Proc (protein C): involved in, ISS; ISO
- Procr (protein C receptor, endothelial): acts upstream of or within, TAS PMID:10235444; TAS PMID:7890676 | involved in, IBA; IEA; ISO
- Pros1 (protein S (alpha)): involved in, IBA; ISO
- Thbd (thrombomodulin): acts upstream of or within, TAS PMID:7846065 | involved in, IEA

Further genes annotated to more specific terms (41):
- Adamts18 (ADAM metallopeptidase with thrombospondin type 1 motif 18)
- Adtrp (androgen dependent TFPI regulating protein)
- Alox12 (arachidonate 12-lipoxygenase)
- Angpt1 (angiopoietin 1)
- Angpt2 (angiopoietin 2)
- Anxa2 (annexin A2)
- Apoe (apolipoprotein E)
- Apoh (apolipoprotein H)
- C1qtnf1 (C1q and tumor necrosis factor related protein 1)
- Cd9 (CD9 antigen)
- Ceacam1 (CEA cell adhesion molecule 1)
- Cpb2 (carboxypeptidase B2)
- F11 (coagulation factor XI)
- F12 (coagulation factor XII (Hageman factor))
- F2 (coagulation factor II)
- Fga (fibrinogen alpha chain)
- Fgb (fibrinogen beta chain)
- Fgg (fibrinogen gamma chain)
- Gp1ba (glycoprotein 1b, alpha polypeptide)
- Gp5 (glycoprotein 5 platelet)
- Klkb1 (kallikrein B, plasma 1)
- Kng1 (kininogen 1)
- Kng2 (kininogen 2)
- Pdgfa (platelet derived growth factor, alpha)
- Pdgfb (platelet derived growth factor subunit B)
- Pdgfra (platelet derived growth factor receptor, alpha polypeptide)
- Plau (plasminogen activator, urokinase)
- Plg (plasminogen)
- Prkcd (protein kinase C, delta)
- Prkg1 (protein kinase, cGMP-dependent, type I)
- Psg23 (pregnancy-specific beta-1-glycoprotein 23)
- Serpine1 (serine (or cysteine) peptidase inhibitor, clade E, member 1)
- Serpine2 (serine (or cysteine) peptidase inhibitor, clade E, member 2)
- Sh2b3 (SH2B adaptor protein 3)
- Tfpi (tissue factor pathway inhibitor)
- Tmprss6 (transmembrane serine protease 6)
- Tmx1 (thioredoxin-related transmembrane protein 1)
- Tpsab1 (tryptase alpha/beta 1)
- Tspan8 (tetraspanin 8)
- Ubash3b (ubiquitin associated and SH3 domain containing, B)
- Vtn (vitronectin)

Identifier: GO:0050819
Synonyms: down regulation of coagulation; down-regulation of coagulation; downregulation of coagulation; negative regulation of clotting
Parent terms: is a regulation of coagulation; is a negative regulation of multicellular organismal process
Regulates: negatively regulates coagulation
Child terms with annotated genes: negative regulation of blood coagulation (44)
